GW680191X
Homo sapiens, Probes & Drugs

Targets (4):
- NQO1 (NAD(P)H quinone dehydrogenase 1): inhibitor; biochemical pActivity 5.8
- EGFR (epidermal growth factor receptor): biochemical pActivity 7.96; cellular pActivity 7.35
- ERBB2 (erb-b2 receptor tyrosine kinase 2): biochemical pActivity 6.2
- GAK (cyclin G associated kinase): inhibitor; biochemical pActivity 6.09
